GO term: cell wall repair
Species: Escherichia coli K-12
Database: Gene Ontology annotations
Description: A process of cell wall organization that results in the restoration of the cell wall following damage.
Identifier: GO:0071433
Parent terms: is a cell wall organization
Aspect: biological process
Evidence codes: IDA direct assay

Genes annotated directly (1):
- PBP1Balpha: involved in, IDA PMID:31904338
